Compound: PSN602
Species: Homo sapiens
Database: DGIdb

Targets (4):
- HTR1A (5-hydroxytryptamine receptor 1A): TdgClinicalTrial
- SLC6A2 (solute carrier family 6 member 2): TdgClinicalTrial
- SLC6A4 (solute carrier family 6 member 4): TdgClinicalTrial
- SLC6A3 (solute carrier family 6 member 3): TdgClinicalTrial
